estrogen 16-alpha-hydroxylase activity
Rattus norvegicus, Gene Ontology annotations

Catalysis of the reaction: estrogen + reduced [NADPH--hemoprotein reductase] + O2 = 16-alpha-hydroxyestrogen + oxidized [NADPH--hemoprotein reductase] + H2O.

Identifier: GO:0101020
Synonyms: oestrogen 16-alpha-hydroxylase activity
Parent terms: is a steroid hydroxylase activity; is a oxidoreductase activity, acting on paired donors, with incorporation or reduction of molecular oxygen, reduced flavin or flavoprotein as one donor, and incorporation of one atom of oxygen
Aspect: molecular function
Evidence codes: IEA electronic annotation; ISO sequence orthology; ISS sequence or structural similarity

Genes annotated directly (5):
- Cyp1a1 (cytochrome P450, family 1, subfamily a, polypeptide 1): enables, ISS; IEA; ISO
- Cyp3a2 (cytochrome P450, family 3, subfamily a, polypeptide 2): enables, ISO
- Cyp1b1 (cytochrome P450, family 1, subfamily b, polypeptide 1): enables, ISS; ISO
- Cyp1a2 (cytochrome P450, family 1, subfamily a, polypeptide 2): enables, ISS; ISO
- Cyp3a9 (cytochrome P450, family 3, subfamily a, polypeptide 9): enables, ISO
